# response to inactivity

Organism: Homo sapiens
Source: Gene Ontology annotations
Aspect: biological process
Evidence codes: IEA electronic annotation

Any process that results in a change in state or activity of a cell or an organism (in terms of movement, secretion, enzyme production, gene expression, etc.) as a result of an inactivity stimulus.

Genes annotated directly (3):
- CAT (catalase): involved in, IEA
- DRD2 (dopamine receptor D2): involved in, IEA
- IL10 (interleukin 10): involved in, IEA

Further genes annotated to more specific terms (9):
- ACTN3 (actinin alpha 3)
- CASQ1 (calsequestrin 1)
- DAG1 (dystroglycan 1)
- DMD (dystrophin)
- FBXO32 (F-box protein 32)
- HDAC4 (histone deacetylase 4)
- MYOG (myogenin)
- PIK3CA (phosphatidylinositol-4,5-bisphosphate 3-kinase catalytic subunit alpha)
- SCN5A (sodium voltage-gated channel alpha subunit 5)

Identifier: GO:0014854
Parent terms: is a response to stimulus
Child terms with annotated genes: response to muscle inactivity (9)
